Gene set: PMC11276987__F3
Species: Homo sapiens
Database: Harmonizome dataset PFOCR Pathway Figure Associations 2024
Description: Maladaptive UPR and endoplasmic reticulum (ER) stress-mediated inflammation (Pathway Figure Optical Character Recognition, )
Study: PMC11276987
Link: https://pfocr.wikipathways.org/figures/PMC11276987__F3.html
Set type: pathway
Association: protein-pathway associations extracted from figures in published literature
Measurement: association by literature curation

Genes (7):
EIF2A, ATF6, XBP1, VIT, ATF4, TNF, TRAF2
